# PMC7426400-Data Sheet 1.docx-15-CEBPB CEBPB

Organism: Homo sapiens
Source: Enrichr library Rummagene transcription factors
Set type: gene sets mined from supplementary tables of open-access papers
Resource: https://rummagene.com/

Genes (10):
YY1, MEF2A, TAL1, E2F4, SREBF1, REST, ETS1, IKZF1, NFYA, GABPA

Study: PMC7426400
